GO term: cytoplasmic side of rough endoplasmic reticulum membrane
Species: Caenorhabditis elegans
Database: Gene Ontology annotations
Description: The leaflet of the rough endoplasmic reticulum membrane that faces the cytoplasm, including any protein embedded in, attached to, or peripherally associated with it.
Identifier: GO:0098556
Parent terms: is a cytoplasmic side of endoplasmic reticulum membrane; part of rough endoplasmic reticulum membrane
Aspect: cellular component
Evidence codes: ISS sequence or structural similarity

Genes annotated directly (3):
- rps-28 (Small ribosomal subunit protein eS28): located in, ISS
- rpl-27 (Large ribosomal subunit protein eL27): located in, ISS
- rps-26 (Small ribosomal subunit protein eS26): located in, ISS
